Schwann cells, Adrenal
Homo sapiens, ScType database

Tissue: Adrenal

Expressed markers (15):
CDH19 ATP1A2 PMP2 RP4-792G4.2 SOX10 TTYH1 WNT16 LAMP5 OLFML2A GPR17 COL20A1 SOX2 INSC FOXD3 MPZ
